RPUSD2 (Homo sapiens): relations recorded in curated interaction databases

RPUSD2 interacts with AARSD1 (BioGRID) [PMID 22863883]; ACBD3 (BioGRID) [PMID 22863883]; ALDH8A1 (IntAct/BioGRID) [PMID 26186194, 28514442, 33961781]; APP (BioGRID) [PMID 21244100, 21832049]; ARGLU1 (IntAct) [PMID 30698747]; CELA2B (IntAct/BioGRID) [PMID 26186194, 28514442, 33961781]; CUL3 (BioGRID) [PMID 26344197]; DNAJB6 (BioGRID) [PMID 33961781]; EFTUD2 (BioGRID) [PMID 22863883]; GORASP2 (BioGRID) [PMID 22863883]; GPR156 (IntAct/BioGRID) [PMID 28514442, 33961781]; GRB2 (IntAct) [PMID 17474147]; GTF2A1 (BioGRID) [PMID 22863883]; GTF2E1 (BioGRID) [PMID 22863883]; H2BC10 (BioGRID) [PMID 34079125]; H2BC4 (BioGRID) [PMID 34079125]; H2BC6 (BioGRID) [PMID 34079125]; H2BC7 (BioGRID) [PMID 34079125]; H2BC8 (BioGRID) [PMID 34079125]; HARS1 (BioGRID) [PMID 22863883]; KATNA1 (BioGRID) [PMID 35831314]; LZTFL1 (BioGRID) [PMID 22863883]; MCAT (BioGRID) [PMID 26344197]; ME1 (BioGRID) [PMID 22863883]; NEU4 (IntAct/BioGRID) [PMID 28514442, 33961781].
RPUSD2 interacts with NTNG1 (BioGRID) [PMID 33961781]; PFDN4 (IntAct/BioGRID) [PMID 28514442, 33961781]; PMPCA (IntAct/BioGRID) [PMID 28514442, 33961781]; PTGES3L-AARSD1 (BioGRID) [PMID 22863883]; SBDS (BioGRID) [PMID 26344197]; SH3GLB2 (BioGRID) [PMID 22863883]; SHISA3 (BioGRID) [PMID 33961781]; SNF8 (BioGRID) [PMID 22863883]; SPATA8 (IntAct/BioGRID) [PMID 28514442, 33961781]; TBCD (BioGRID) [PMID 22863883]; TERF2IP (BioGRID) [PMID 34079125]; TRIM67 (BioGRID) [PMID 36215168]; TTC1 (BioGRID) [PMID 22863883]; UGDH (BioGRID) [PMID 22863883]; WDR12 (BioGRID) [PMID 22863883].